Gene list: PMC11187369__F4
Species: Homo sapiens
Database: Harmonizome dataset PFOCR Pathway Figure Associations 2024
Description: Druggable toll-like receptor (TLR) cascades (Pathway Figure Optical Character Recognition, )
Study: PMC11187369
Link: https://pfocr.wikipathways.org/figures/PMC11187369__F4.html
Set type: pathway
Association: protein-pathway associations extracted from figures in published literature
Measurement: association by literature curation

Genes (7):
- BTK (Bruton tyrosine kinase)
- EEA1 (early endosome antigen 1)
- MYD88 (MYD88 innate immune signal transduction adaptor)
- TIRAP (TIR domain containing adaptor protein)
- TLR7 (toll like receptor 7)
- TLR8 (toll like receptor 8)
- TLR9 (toll like receptor 9)
